Gene list: neuron projection morphogenesis (GO:0048812)
Species: Caenorhabditis elegans
Database: WormEnrichr library GO Biological Process 2018
Set type: genes annotated to a Gene Ontology biological process

Genes (22):
cdk-5, ced-10, ceh-12, cmk-1, dma-1, gex-3, kpc-1, lim-6, lin-23, mig-15, mig-2, mnr-1, rac-2, sad-1, sax-7, strd-1, tax-2, tax-4, ttx-3, unc-115, unc-51, vab-1
